# Col5a1

Organism: Mus musculus
Source: miEAA, NPInter mature

microRNAs (7):
mmu-miR-181d-5p, mmu-miR-181c-5p, mmu-miR-29b-3p, mmu-miR-29a-3p, mmu-miR-181a-5p, mmu-miR-181b-5p, mmu-miR-29c-3p
